Organism: Homo sapiens
Source: Enrichr library Rummagene transcription factors
Set type: gene sets mined from supplementary tables of open-access papers
Resource: https://rummagene.com/

Genes (535):
A2M, ABCA6, ABCC3, ABCC5, ABHD10, ABHD14B, ABI3, ACP3, ACP5, ACP6, ACSF2, ACSS1, ADAM15, ADAM28, ADGRD1, AFF1, AGL, AGO1, AGPAT5, ALAD, ALDH1A1, ALDH2, ALDH3A2, ALG3, ALG8,
AMACR, ANG, ANKHD1, ANKHD1-EIF4EBP3, ANO8, APEX1, APOBEC3B, APOBEC3D, APOBEC3F, APOBEC3G, APOBEC3H, APOC1, APOE, APOO, ARHGAP6, ARL4C, ARMC9, ASB13, ASGR2, ASPHD1, ASRGL1, ATF3, ATG4C, ATP10A, ATP1B1,
ATP6V0E2, AVPI1, BAIAP2, BCKDHB, BLNK, BLTP3A, BLVRB, BMF, BRI3BP, C1QC, C2CD2, C5, C5AR2, CALHM2, CAMK1, CAMK2D, CAPZB, CARD9, CAT, CCDC85B, CCDC88B, CCND2, CD101, CD109, CD180,
CD1D, CD300LB, CD302, CD36, CD4, CD52, CD72, CD74, CD84, CD9, CDC25B, CDCA7L, CDK6, CEBPA, CENPV, CFD, CHCHD10, CHD1L, CHN2, CIITA, CLDN7, CLEC11A, CLEC12A, CLEC12B, CLEC7A,
CLN6, CLYBL, CMSS1, CNNM2, COL8A2, COQ8A, CORIN, CPED1, CPNE6, CPVL, CRABP2, CRTAP, CSF3R, CST3, CTDSPL, CTNNAL1, CTSF, CXCR4, DCSTAMP, DCTPP1, DCXR, DDB2, DEF6, DGLUCY, DHCR24,
DHRS9, DMAC1, DNASE2, DOK2, DPEP2, DPY19L4, DRC10, DTX1, DTX4, DUT, DYRK2, DZIP1L, EEF2K, EHMT2, EIF4EBP1, EPAS1, EPB41, EPHB2, EPHB6, EPM2A, EPS8, EVI2B, EVL, EXOSC5, FABP3,
FABP4, FABP5, FABP5P3, FADS2, FAM13A, FAM162A, FAM20C, FAM53B, FAM78A, FARSB, FBL, FBN2, FBP1, FBXO32, FCHSD2, FCN1, FCN2, FDXR, FGD6, FILIP1L, FLRT2, FN1, FOXO1, FPR2, FPR3,
FRY, FUCA1, FUOM, FZD1, FZD2, G6PD, GAPT, GAS2L3, GASK1B, GCHFR, GCLC, GDAP1, GGCT, GIMAP1, GIMAP4, GIMAP8, GMDS, GNGT2, GOLPH3L, GPAT2, GPC4, GPD1L, GPNMB, GPR141, GPR161,
GPR162, GPR34, GPRIN3, GSN, GSTK1, GSTM4, GUSB, H1-3, H4C1, H4C11, H4C12, H4C13, H4C14, H4C15, H4C16, H4C2, H4C3, H4C4, H4C5, H4C6, H4C8, H4C9, HAL, HEXD, HFE,
HGF, HIRIP3, HLA-DMA, HLA-DMB, HLA-DRA, HLA-DRB1, HLA-DRB3, HLA-DRB4, HLA-DRB5, HMGN3, HSD3B7, HSPB1, HVCN1, ICAM5, IER5L, IFI44L, IFITM2, IFITM3, IGF2BP2, IGFLR1, IL18BP, IL1R2, IL36R, INPP5D, INSR,
IQGAP2, IQSEC2, IRAG2, ISOC2, ITGA11, ITGA4, ITGA6, ITGAE, ITGB2, ITGB5, ITGB7, ITIH4, ITPKB, ITPR1, JAML, JMY, JUP, KAT2A, KCNH3, KCNJ1, KHK, KICS2, KLF11, LAMB2, LGALS9,
LGALS9B, LGALS9C, LGMN, LIPA, LMF1, LOXL3, LPAR6, LPL, LRPPRC, LSP1, LST1, LY86, LYZ, LZTS2, MACROD1, MAF, MAN2A2, MARF1, MARVELD1, MBNL2, MBOAT1, ME1, ME3, MEF2C, MFNG,
MGST2, MIF4GD, MIS18BP1, MITF, MPEG1, MRAS, MRPL4, MRTFB, MRTO4, MSR1, MTAP, MTHFD1, MUSTN1, MXI1, MYOZ1, NARS2, NCKIPSD, NCOA7, NDC1, NDUFAF4, NECAB3, NEIL2, NFAM1, NFXL1, NHSL2,
NIPAL2, NLRP1, NLRX1, NME8, NPM3, NR1D2, NRG1, NRROS, NTHL1, NUAK2, NUDT16, NUP210, OAS1, OPRL1, OSBPL5, OSGEPL1, OTULINL, PABPC1, PABPC3, PADI2, PAQR8, PARVG, PC, PCOLCE2, PDCD4,
PDE3B, PDGFC, PDK4, PFAS, PFKFB2, PGAP1, PHLDA3, PHOSPHO1, PLB1, PLBD1, PLCB1, PLCB2, PLCL1, PLD3, PLEKHG3, PLOD1, PMFBP1, PMVK, POLD1, PPM1H, PPT1, PRCP, PRKX, PRKY, PRMT6,
PROC, PRPS2, PTGFRN, PTPRO, PWWP2B, QDPR, QTRT1, RAB11FIP4, RAB42, RASAL1, RASAL2, RCBTB2, REEP4, RGS2, RNASE6, RNF125, RNF166, ROBO3, RPL18A, RPS2, RPS6KA2, RPS6KA5, RTN1, RWDD2B, S100A4,
S100Z, SAMD1, SAMHD1, SATB1, SCARB1, SDHAF3, SEMA3G, SESN1, SETD7, SHB, SLC12A7, SLC17A9, SLC19A1, SLC22A5, SLC23A2, SLC27A1, SLC29A3, SLC33A2, SLC37A2, SLC39A10, SLC43A1, SLC46A1, SLC46A2, SLC46A3, SLC66A3,
SLC6A12, SLC7A8, SLCO2B1, SMAP2, SMC2, SMYD5, SNAI3, SORD, SORL1, SORT1, SPINT1, SPRY2, SRD5A3, SRPRB, ST3GAL5, STAB1, STAC3, STARD13, STMN1, SYNGR1, TACC3, TARBP1, TARBP2, TBC1D10C, TBKBP1,
TBX21, TCAF1, TCEAL1, TCF4, TEC, TECR, TENT5A, TGFBI, THBS3, THEM6, THRA, THUMPD2, TIAM1, TIE1, TIMELESS, TKTL1, TLDC2, TLN2, TLR4, TLR5, TLR7, TMC6, TMC8, TMEM117, TMEM144,
TMEM192, TMEM201, TMEM86A, TMEM91, TMPRSS13, TNFRSF21, TNFSF10, TNFSF13B, TNFSF8, TNNI2, TOP1MT, TPCN1, TPM2, TRAPPC6A, TREM2, TRERF1, TRIM14, TRUB1, TSHZ1, TSPAN32, TTC28, TTYH2, UACA, UBXN11, UNC5CL,
VAMP5, VAMP8, VARS1, VEGFB, VMO1, VSIG4, VWF, WDR81, WDR91, WIPF1, WLS, XYLT1, YPEL4, ZC3H12D, ZHX3, ZMYND15, ZNF117, ZNF219, ZNF366, ZNF395, ZNF467, ZNF490, ZNF595, ZNF708, ZNF716,
ZNF718, ZNF726, ZNF728, ZNF732, ZNF90, ZNG1A, ZNG1B, ZNG1C, ZNG1E, ZNG1F

Set: PMC5927328-NIHMS77085-supplement-Table S4.xlsx-Table S4A LPS Induced Genes GO-Unnamed 15 IRF6
Study: PMC5927328
